NALTREXONE
Homo sapiens, Harmonizome dataset DGIdb Drug Targets 2026

An organic heteropentacyclic compound that is 4,5-epoxymorphinan-6-one substituted by a cyclopropylmethyl group at position 17 and hydroxy groups at positions 3 and 14. A mu-opioid receptor antagonist, it is used to treat alcohol dependence. (Chemical Entities of Biological Interest Ontology, CHEBI_7465)

Link: https://dgidb.org/results?searchType=drug&searchTerms=NALTREXONE
Set type: drug
Association: protein-drug associations by data aggregation and curation
Measurement: association by data aggregation

Genes (11):
- AKR1C4 (aldo-keto reductase family 1 member C4)
- ADH1C (alcohol dehydrogenase 1C (class I), gamma polypeptide)
- ANKK1 (ankyrin repeat and kinase domain containing 1)
- ALDH2 (aldehyde dehydrogenase 2 family member)
- DBH (dopamine beta-hydroxylase)
- SIGMAR1 (sigma receptor chaperone 1)
- OPRD1 (opioid receptor delta 1)
- COMT (catechol-O-methyltransferase)
- OPRK1 (opioid receptor kappa 1)
- OPRM1 (opioid receptor mu 1)
- DRD2 (dopamine receptor D2)
